Gene list: MKRN2 human tf ARCHS4 coexpression
Species: Homo sapiens
Database: Enrichr library ARCHS4 TFs Coexp
Set type: genes whose expression correlates most with the named gene across public RNA-seq samples
Resource: http://amp.pharm.mssm.edu/archs4

Genes (299):
ABT1, AC019206.1, ACTL6A, ACTR8, ADRM1, AGAP14P, AL022067.1, ALKBH5, ANAPC13, AP2M1, ARF1, ARF4, ARL4AP2, ARMCX6, ASF1A, ASH2L, ASLP1, ATG101, ATP5F1B, ATP5F1CP1, BBS7, BCAS2, BCKDHA, BIRC7, BTF3L4,
BTF3L4P2, C1QBP, C8orf33, CCNB1IP1P1, CCNB2, CCT2, CCT3, CCT4, CCT5, CCT7, CCT8, CDC23, CDC45, CFAP20, CFL1P5, CHAD, CHCHD2, CNBP, CNN3, COPA, COPE, COPS7A, COPS8, CREB3, CSTF2,
CTB-47B8.5, CTC-435M10.3, CTC-493P15.2, CTNNBL1, CTPS1, CUL2, CYC1, CYCS, DCAF4L1, DCAF4L2, DCUN1D5, DDIT3, DDOST, DGCR6L, DNAJC5G, DNAJC9, DPF2, DUSP12, DUX4L9, EBNA1BP2, ECI2, EDA2R, EEF1G, EFL1, EI24,
EIF1, EIF3F, EIF3IP1, EIF3L, EIF4A3, EIF4H, ELK1, ELP5, EMC4, ENOPH1, EWSR1, FAM53C, FANCI, FARSA, FBXO11, FIBP, FTSJ1, GARS1, GHITM, GLO1, GNAI3, GOLT1B, GOSR2, GPR156, GRWD1,
GTF2A1L, GTF2H4, H3-3B, HIRIP3, HMGN1P8, HMGN2, HNRNPA1P72, HNRNPC, HNRNPCP2, HNRNPDLP2, HSPA9, IDH3B, IFRD2, ILF2, IMMP2L, IMP4, IMPACT, IMPDH2, INTS12, INTS4, IPO11, IST1, KDELR2, KDM4D, KEAP1,
KIF15, KIF20A, KIF22, KIF2C, KRTAP12-2, KRTAP12-3, LSM4, LYPLA2P1, MAGEB2, MAGED2, MAP1LC3B, MARS1, MDH2, MED27, MFF, MICB, MLF2, MORF4L2, MRFAP1, MRPL16, MRPL2, MRPL28, MRPL38, MRPS35, MTCO1P18,
MUL1, NAA11, NCAPG, NCAPH2, NCSTN, NDUFA10, NDUFA8, NLE1, NMNAT3, NONO, NT5C, NUDC, NUDCD3, NUDT7, NUP93, OFCC1, P4HA1, PCGF6, PHB1P3, PIAS1, PLRG1, POC1A, POGLUT2, POLD2, POLE3,
POLR2B, POLR2E, PPIA, PPIL1, PPP2R5D, PRMT1, PRMT5, PRPSAP2, PSMA8, PSMC1P1, PSMC3, PSMD13, PSMD4, PSMD8, PSME3, PSMG1, PSMG2, PSPHP1, PTP4A1, PUF60, RAB18, RAE1, RAF1, RAN, RCL1,
RFC5, RFX5, RNF103-CHMP3, RNF138, RNF185, RNPS1, RP11-106E7.1, RP11-119H12.4, RP11-141C7.5, RP11-248J23.7, RP11-325O24.2, RP11-343C2.11, RP11-411B10.8, RP11-453D16.2, RP11-454L9.2, RP11-51L5.3, RP11-562I5.2, RP11-577H5.5, RP11-58A17.2, RP11-627K11.3, RP11-673E1.3, RP11-728K20.1, RP4-734P14.4, RP5-1022E24.6, RP5-1147A1.1,
RPA1, RPL5P35, RPL7P39, RPN1, RPN2, RPUSD3, RRM1, RSL24D1P6, RTF2, SAE1, SEC13, SF3A3, SHMT2, SLBP, SLC15A5, SLC25A3, SLC25A31, SLC35A4, SLC8A3, SMARCB1, SNAPIN, SNRNP200, SNRPB, SNU13, SPDYE21,
SRP54, SRP68, ST13P3, STING1, STOML2, SUMO3, TAF7, TARS1, TAX1BP1, TCP1, TIFA, TKTL1, TMED2, TMEM254, TMEM38B, TMEM42, TMEM69, TMEM87A, TMPRSS9, TNPO3, TOMM20L, TPGS2, TRAV12-1, TRBV23-1, TSG101,
TSPYL6, TSSC4, TUBA1B, TULP3, UAP1, ULBP2, UQCC4, USP10, VDAC2, VTA1, WDR24, WDR45B, WDR47, WDR77, XRCC6, YDJC, YWHAQ, ZBTB49, ZDHHC6, ZNF280C, ZNF473, ZNF512, ZNF658, ZWINT
